Organism: Homo sapiens
Source: DSigDB
Evidence: PubChem bioassay activity

Targets (12):
- CLK3 (CDC like kinase 3)
- CSNK1G2 (casein kinase 1 gamma 2)
- CYP1A2 (cytochrome P450 family 1 subfamily A member 2)
- CYP2C9 (cytochrome P450 family 2 subfamily C member 9): Potency 7.9433 uM
- CYP3A4 (cytochrome P450 family 3 subfamily A member 4): Potency 12.5893 uM
- HIF1A (hypoxia inducible factor 1 subunit alpha): Potency 10.0 uM
- PAK4 (p21 (RAC1) activated kinase 4)
- PAK5 (p21 (RAC1) activated kinase 5)
- PAK6 (p21 (RAC1) activated kinase 6)
- STAT6 (signal transducer and activator of transcription 6): Potency 5.0119 uM
- STK16 (serine/threonine kinase 16)
- TDP1 (tyrosyl-DNA phosphodiesterase 1): Potency 9.4411 uM

Compound: purvalanol A
